GO term: membrane organization
Species: Danio rerio
Database: Gene Ontology annotations
Description: A process which results in the assembly, arrangement of constituent parts, or disassembly of a membrane. A membrane is a double layer of lipid molecules that encloses all cells, and, in eukaryotes, many organelles; may be a single or double lipid bilayer; also includes associated proteins.
Identifier: GO:0061024
Synonyms: cellular membrane organisation; cellular membrane organization; membrane organisation
Parent terms: is a cellular component organization
Child terms with annotated genes: postsynaptic membrane organization (9); phospholipid transfer to membrane (3); vesicle budding from membrane (24); nuclear envelope organization (15); mitochondrial membrane organization (27); plasma membrane organization (54); membrane invagination (19); membrane raft organization (4); protein transport within lipid bilayer (2); T-tubule organization (5); neuronal ion channel clustering (6); synaptic vesicle membrane organization (8); protein insertion into membrane (24); membrane fusion (48); midbody abscission (5); membrane assembly (17); nuclear membrane organization (12); membrane fission (4); endoplasmic reticulum membrane organization (7); regulation of membrane lipid distribution (53); presynaptic membrane organization (2); lysosomal membrane organization (3); membrane tubulation (2); intermembrane lipid transfer (26)
Aspect: biological process
Evidence codes: IBA biological aspect of ancestor; IEA electronic annotation

Genes annotated directly (1):
- agrn (agrin): involved in, IEA

Genes annotated directly: involved in, IBA (5):
- sh3gl1b (SH3-domain GRB2-like 1b)
- sh3glb1a (SH3-domain GRB2-like endophilin B1a)
- sh3glb2b (SH3-domain GRB2-like endophilin B2b)
- si:ch211-176g13.8 (si:ch211-176g13.8)
- si:dkeyp-82a1.6 (si:dkeyp-82a1.6)

Further genes annotated to more specific terms (274):
chmp4ba, ano5b, yjefn3, ano11, myofl, atp11c, mxg, rilpl2, emc7b, vcpip1, abca1a, gltpd2b, ano6, chmp2a, stac3, atp9a, si:dkey-9k7.3, pitpnb, baiap2l2b, pacsin2, ano5a, pikfyve, ctbp2a, abca1b, tmem175,
mmgt1, snx9b, ctdnep1a, rilpl1, atp8b2, fnbp1a, otofa, emc10, tgfbrap1, syt7b, vmp1, dnm1b, myrf, si:ch211-71m22.1, stx3a, stx18, snap25b, lrrc4.2, syt11a, nsfa, agk, bmb, triap1, arl8ba, pitpnm2,
stard7, zgc:158689, spire2, get4, atp11b, nme3, sec31a, cox18, arfgap2, pacsin1a, tnfaip8l3, sec23b, mxa, mtss1, yipf5, timm23a, osbpl10a, rtn1b, bnip1a, atp10d, tmco1, osbpl10b, mtss2b, atp11a, pitpnc1b,
cav4a, stx12, reep5, si:ch211-71m22.5, syngr2b, sec22bb, pitpnc1a, atp10a, vamp7, emc6, mxf, vps13a, stx2a, mxb, rtn3, abca4b, tmpoa, xkr8.4, baiap2l2a, ywhaba, sec24a, ano7, banf1, fcho2, plrdgb,
snap23.2, tsnare1, chmp6b, mfsd2ab, mtmr3, cptp, mfsd2aa, snap25a, osbpl3a, si:ch73-206p6.1, osbpl6, micos13, tram1, atp8b4, tlcd2, si:dkey-62k3.6, sec22ba, emc2, spast, cdc50aa, oxa1l, klhl12, pacsin1b, mxd, si:ch73-170d6.4,
havcr1, bnip1b, zgc:158270, ctdnep1b, ncln, spns2, nlgn3b, cav1, timm9, mtmr4, si:ch211-51c14.1, sec24d, arhgap25, use1, bag6l, spire1a, bcs1l, si:cabz01083442.1, adgrb1a, chchd6b, timm22, lrrc4.1, apooa, baiap2l1a, stx5al,
xkr8.1, baiap2b, xkr6a, cibar1, emc4, dock1, bet1, timm10, letm1, chmp5b, atp10b, mtx3, pitpnab, xkr6b, stx2b, atp8b5a, golph3b, dlg4b, sclt1, tcap, atp8b5b, tmem147, ctbp2l, syt11b, chmp7,
cavin4a, emc3, yipf4, gosr1, si:ch211-71m22.3, plscr3a, snap29, baiap2l1b, romo1, gltpd2a, snx9a, stx17, get3, snap47, ykt6, tor1, ndrg4, gphnb, clptm1l, rft1, syngr1b, stx12l, pitpnm3, trip10a, rab34b,
gltpa, cert1a, vps13c, dchs1b, ccdc47, atp8b3, shisa7b, atp8a2, timm13, serinc5, aurkb, ttpa, mtss1la, plekha8, slc66a2, nlgn3a, atp9b, atp8a1, picalmb, tmem41b, osbpl7, tmem11, chchd6a, dnajc11b, rtn2a,
adgrg1, reep3b, shisa7a, tafazzin, cideb, vps41, vamp5, stx7l, xkr8.2, timm50, abca7, get1, dysf, gltpb, slc25a46, opa1, atg9b, gphna, bet1l, plekhj1, uqcc3, si:dkey-82o10.4, chmp4bb, snx18a, nomo,
osbpl11, pef1, atp8b1, sec23a, steep1, hace1, snap23.1, osbpl3b, si:ch73-234b20.5, cep55l, vti1a, mxe, stx1a, ubl4a, camlg, stx16, ano9b, syt7a, vrk1, slc25a42, baiap2a, kif23, coro1ca, mxc
